sterol homeostasis
Homo sapiens, miEAA, miRPathDB GO Biological process mature

microRNAs (10):
hsa-miR-130a-3p, hsa-miR-138-5p, hsa-miR-199a-5p, hsa-miR-27a-3p, hsa-miR-300, hsa-miR-34c-5p, hsa-miR-365a-3p, hsa-miR-381-3p, hsa-miR-449a, hsa-miR-8053
